# apical part of cell

Organism: Drosophila melanogaster
Source: Gene Ontology annotations
Aspect: cellular component
Evidence codes: IBA biological aspect of ancestor; IDA direct assay; ISS sequence or structural similarity; TAS traceable author statement

The region of a polarized cell that forms a tip or is distal to a base. For example, in a polarized epithelial cell, the apical region has an exposed surface and lies opposite to the basal lamina that separates the epithelium from other tissue.

Genes annotated directly (56):
- wun (wunen): located in, IDA PMID:22675212; IDA PMID:37508432
- Zasp52 (Z band alternatively spliced PDZ-motif protein 52): located in, IDA PMID:24846727
- Pez (Pez): located in, IDA PMID:22305752
- par-6 (par-6): located in, IDA PMID:11146625
- RhoGAP71E (Rho GTPase activating protein at 71E): located in, IDA PMID:27551058
- CG5921 (uncharacterized protein): located in, ISS
- Fbxl7 (F-box and leucine-rich repeat protein 7): located in, IDA PMID:25107277
- Dlg5 (Discs large 5): located in, IDA PMID:25795662
- mira (miranda): located in, TAS PMID:11117747; IDA PMID:9888987
- fry (furry): located in, IDA PMID:22413091
- sty (sprouty): located in, IDA PMID:10226010
- exp (expansion): located in, IDA PMID:25617778
- cnk (connector enhancer of ksr): located in, IDA PMID:9814705
- Cdc42 (Cell division cycle 42): located in, IDA PMID:22658591
- ru (roughoid): located in, IDA PMID:20957186
- Tmem63 (Transmembrane protein 63): located in, IDA PMID:20368978
- jub (Ajuba LIM protein): colocalizes with, IDA PMID:24995985
- stau (staufen): located in, IDA PMID:9888987
- Cad96Ca (Cadherin 96Ca): located in, IDA PMID:19525935
- pio (piopio): located in, IDA PMID:15657084
- ens (ensconsin): located in, IDA PMID:19081075
- Ptp10D (Protein tyrosine phosphatase 10D): located in, IDA PMID:19675131
- Mbs (Myosin binding subunit): located in, IDA PMID:23128243
- Cyfip (Cytoplasmic FMR1 interacting protein): located in, IDA PMID:21884694
- pyd (polychaetoid): located in, IDA PMID:18423436
- RhoGEF2 (Rho guanine nucleotide exchange factor 2): located in, IDA PMID:15699213
- dia (diaphanous): located in, IDA PMID:17981140; IDA PMID:19531358
- reb (rebuf): located in, IDA PMID:25617778
- ssh (slingshot): located in, IDA PMID:16169194
- corn (cornetto): located in, IDA PMID:11707517
- Apc (APC-like): located in, IDA PMID:9657150
- sdk (sidekick): located in, IDA PMID:29361567
- sds22 (sds22): located in, IDA PMID:20368978
- ATP6AP2 (ATPase H+ transporting accessory protein 2): located in, IDA PMID:23292348
- Arf1 (ADP ribosylation factor 1): located in, IDA PMID:20368978
- Asap (ArfGAP with SH3 domain, ankyrin repeat and PH domain): located in, IDA PMID:20368978
- wun2 (wunen-2): located in, IDA PMID:22675212
- Btk (Bruton tyrosine kinase): located in, IDA PMID:25305143
- Moe (Moesin): is active in, IBA
- sqh (spaghetti squash): located in, IDA PMID:25233220
- bbg (big bang): located in, IDA PMID:23378635
- Rabex-5 (Rabaptin-5-associated exchange factor for Rab5): located in, IDA PMID:23418349
- sav (salvador): located in, IDA PMID:22280890
- rho (rhomboid): located in, IDA PMID:20957186
- cdi (center divider): located in, IDA PMID:17118962
- Desi (Desiccate): located in, IDA PMID:26610608
- kkv (krotzkopf verkehrt): located in, IDA PMID:25617778
- boca (boca): located in, IDA PMID:12581524
- SCAR (SCAR): located in, IDA PMID:20937809
- wat (waterproof): located in, IDA PMID:24183938
- upd1 (unpaired 1): located in, IDA PMID:21350010
- Traf4 (TNF-receptor-associated factor 4): located in, IDA PMID:21986496
- Mer (Merlin): is active in, IBA | located in, IDA PMID:32737445
- Chmp1 (Charged multivesicular body protein 1): located in, IDA PMID:24753138
- pot (papillote): located in, IDA PMID:15657084
- Slc45-1 (Solute carrier family 45 member 1): located in, IDA PMID:21586609

Further genes annotated to more specific terms (144):
mdu, Nha2, CD98hc, alpha-Spec, Chs2, Rab35, scaf, Sec8, wkd, dally, ZnT63C, mgl, put, dyl, Tmem214, meru, l(2)gd1, dy, if, Rho1, kst, kcc, hpo, PDZ-GEF, Egfr,
chas, CG6688, Zip89B, Smvt, CG10005, Eglp2, rols, zye, CG13077, Sema5c, Nhe2, Ncc69, Pis, Amnionless, dome, osy, Ser, Rab27, Psn, Patj, Cht2, CG9444, Ca-alpha1D, pnut, cpa,
Eglp1, lft, sktl, hbs, Sln, scb, Nha1, CG45067, Delta, NKCC, snu, mew, CG15020, ClC-a, m, Vinc, aPKC, kibra, raskol, cac, sbm, Glut1, baz, galla-1, Tollo,
grnd, cyr, ZnT35C, btsz, CG12814, CG10413, Clic, Inx2, CG13078, rush, sns, Mcr, mys, yin, mol, Galphai, Cln3, Mipp1, sdt, ex, sosie, CG2930, kirre, Eglp4, Zip42C.2,
tyn, shg, arm, app, Vha55, crb, pHCl-2, Zip42C.1, CG12773, Stat92E, Np, T48, CG10939, Shrm, Cad74A, Fas2, CG4230, Drip, Schip1, Ptp4E, Pde6, uif, kek1, apn, CG42249,
Prip, Cad99C, wit, CG11029, rst, Syt4, sas, loco, Myo61F, cta, Eglp3, CG7365, promL, emp, ft, stan, N, kek4, a

Identifier: GO:0045177
Synonyms: apical region of cell
Parent terms: is a cellular anatomical structure
Child terms with annotated genes: brush border (8); apical plasma membrane (153); Kibra-Ex-Mer complex (3)
